Organism: Homo sapiens
Source: Enrichr library Rummagene signatures
Set type: gene sets mined from supplementary tables of open-access papers
Resource: https://rummagene.com/

Labelled up (11):
APAF1, BID, CCNB1, CCNB2, CCNE1, CDK2, CDK4, GTSE1, RRM2, SERPINE1, STEAP3

Gene set: PMC5752532-oncotarget-08-109436-s004.xlsx-Cancer Vs Normal-up-p53 Signaling Pathway
Study: PMC5752532
